microRNA set: developmental process involved in reproduction
Species: Homo sapiens
Database: miEAA, miRPathDB GO Biological process mature

microRNAs (68):
- hsa-miR-101-3p
- hsa-miR-125a-5p
- hsa-miR-125b-5p
- hsa-miR-126-3p
- hsa-miR-128-3p
- hsa-miR-133b
- hsa-miR-135a-5p
- hsa-miR-138-5p
- hsa-miR-140-5p
- hsa-miR-143-3p
- hsa-miR-144-3p
- hsa-miR-145-5p
- hsa-miR-148a-3p
- hsa-miR-153-3p
- hsa-miR-155-5p
- hsa-miR-181a-5p
- hsa-miR-181b-5p
- hsa-miR-181c-5p
- hsa-miR-182-5p
- hsa-miR-184
- hsa-miR-18a-5p
- hsa-miR-196b-5p
- hsa-miR-199a-3p
- hsa-miR-199a-5p
- hsa-miR-200a-3p
- hsa-miR-200b-3p
- hsa-miR-200c-3p
- hsa-miR-203a-3p
- hsa-miR-204-5p
- hsa-miR-205-5p
- hsa-miR-206
- hsa-miR-21-5p
- hsa-miR-218-5p
- hsa-miR-22-3p
- hsa-miR-221-3p
- hsa-miR-222-3p
- hsa-miR-224-5p
- hsa-miR-23a-3p
- hsa-miR-27a-3p
- hsa-miR-29a-3p
- hsa-miR-29b-3p
- hsa-miR-29c-3p
- hsa-miR-30a-5p
- hsa-miR-30b-5p
- hsa-miR-3195
- hsa-miR-3201
- hsa-miR-335-5p
- hsa-miR-34a-3p
- hsa-miR-34a-5p
- hsa-miR-34c-5p
- hsa-miR-365a-3p
- hsa-miR-378a-3p
- hsa-miR-429
- hsa-miR-448
- hsa-miR-451a
- hsa-miR-4791
- hsa-miR-494-3p
- hsa-miR-518a-3p
- hsa-miR-518c-3p
- hsa-miR-548ac
- hsa-miR-548bb-3p
- hsa-miR-548d-3p
- hsa-miR-548e-5p
- hsa-miR-548h-3p
- hsa-miR-548z
- hsa-miR-574-3p
- hsa-miR-92a-1-5p
- hsa-miR-96-5p
